# cytoskeleton organization (GO:0007010)

Organism: Caenorhabditis elegans
Source: WormEnrichr library Coexpression Predicted GO Biological Process 2018
Set type: genes predicted for the term from their co-expression with genes already linked to it

Genes (200):
jnk-1, nsy-4, vab-1, kal-1, phkb-1, exc-5, dyf-2, lrch-1, sad-1, F43B10.1, unc-16, lim-4, madd-2, ftt-2, alg-1, che-11, col-76, vab-3, F47G4.4, Y67D8C.9, syg-2, sma-1, rgs-1, atgp-1, ldb-1,
unc-14, mig-10, rpm-1, ceh-20, smp-1, mrck-1, ric-3, zfh-2, mapk-15, toca-1, pmk-3, ceh-44, gldi-7, osm-12, zoo-1, unc-38, sax-3, rin-1, ehs-1, cam-1, unc-6, egl-19, lin-11, epc-1, ptp-3,
klc-2, ast-1, atf-2, pac-1, sor-1, unc-34, efn-2, unc-5, zag-1, lrp-2, ten-1, unc-115, col-121, tol-1, dlg-1, nhr-3, rbc-1, hbl-1, unc-86, unc-73, ceh-6, sma-9, lrk-1, osm-1, grdn-1,
par-1, zfp-1, sup-37, egl-27, nab-1, ceh-48, frm-3, jkk-1, gid-2, che-2, twk-31, bicd-1, nurf-1, asd-2, cpna-5, syd-1, unc-44, plx-2, sax-7, unc-53, ddr-1, cnt-2, afd-1, dyf-6, cdh-4,
glr-1, frm-2, acy-1, dys-1, uig-1, lin-59, magi-1, sel-2, lin-17, ark-1, bbs-8, kin-29, dma-1, lat-1, sdn-1, egl-30, rhgf-2, daf-10, ccep-290, twf-2, lad-2, marc-4, ttx-1, unc-83, wnk-1,
daf-1, gsa-1, rgl-1, ebax-1, ssl-1, ceh-22, che-3, let-526, clec-78, unc-40, bug-1, che-12, cwn-2, shn-1, crb-1, egl-46, lit-1, dep-1, spc-1, fmi-1, unc-41, vab-10, slo-1, cbp-1, mel-11,
jmjd-3.1, mec-6, unc-70, stn-1, jac-1, plx-1, cdh-3, dsh-1, lgl-1, twk-11, apb-1, B0198.3, ift-139, syd-2, pros-1, sup-12, mks-3, ikb-1, ric-19, hlb-1, unc-33, dyf-1, pxf-1, ift-74, hmr-1,
sam-10, rrc-1, mig-6, elt-6, mab-20, unc-3, pqn-80, F14B4.1, daf-19, mbk-2, ptb-1, aqp-2, ceh-34, ajm-1, set-16, dpy-17, dpy-14, apl-1, exc-7, aex-3, snf-1, syg-1, C56G2.4, csk-1, R09E10.5
